Organism: Mus musculus
Source: Enrichr library Allen Brain Atlas 10x scRNA 2021
Set type: marker genes of a cell type
Resource: https://portal.brain-map.org/

Up-regulated or higher (622):
1600014C10Rik, 2210016L21Rik, 4833439L19Rik, Abca2, Abcf1, Abhd11, Acaca, Acsl6, Actl6a, Adck1, Adk, Agpat4, Ahdc1, AI854703, Ak1, Alkbh8, Amfr, Amotl1, Amz2, Anapc16, Angel2, Ankra2, Ankrd48, Ankrd63, Ano6,
Ap1g1, Ap3d1, Arcn1, Arfgef2, Arhgef3, Arid4a, Arl6ip4, Arrb1, Ascc2, Atg12, Atp11a, Atp13a3, Atxn7l1, Aurkaip1, Bad, Bax, Bbof1, Bcas2, Bccip, Bcl2, Bcl2l1, Bdh1, Bhlhe41, Bloc1s2, Bnip3,
Bod1, Borcs7, Brd2, Brd3, Brms1l, C1qbp, Cabin1, Camk1, Cand1, Capn10, Capn15, Carm1, Cbll1, Cbx1, Ccdc106, Ccdc112, Ccdc12, Ccdc28a, Ccdc34, Ccdc59, Ccn4, Ccndbp1, Ccnt1, Ccser2, Cdc26,
Cdc27, Cdc37, Cdipt, Cdk11b, Cdk2ap2, Cdv3, Cebpzos, Cfap36, Cfap410, Cfap90, Cfdp1, Champ1, Chchd1, Chchd6, Chd6, Chga, Chic2, Chmp1a, Chmp2b, Chordc1, Chrac1, Chrna4, Cib2, Cibar1, Ckap4,
Cldnd1, Cnnm4, Cnpy3, Cnst, Cntn2, Coa6, Cog7, Commd9, Copg2, Coq4, Cotl1, Csnk2a1, Csnk2a2, Ctnnbip1, Ctxn2, Cuta, Cwc15, Cyb5a, CYHR1, Cyld, Cystm1, Cyth2, D130043K22Rik, Dact3, Dad1,
Dbndd2, Dbnl, Dcaf12, Dcaf12l1, Dctn3, Dcun1d1, Dcun1d4, Dcun1d5, Ddhd2, Deaf1, Dhcr24, Dip2a, Dis3l2, Dixdc1, Dlg3, Dlg5, Dnai4, Dnajb1, Dnajc18, Dnajc19, Dnlz, Dok4, Dpf2, Dpp9, Dpysl5,
Dubr, Dut, Dyrk1a, Eef1b2, Efnb2, Eif1ad, Eif3c, Eif3i, Eif3j1, Eif3k, Eif4b, Elapor1, Elavl1, Elfn2, Emc2, Emc3, Eny2, Ep300, Ergic2, Etf1, Exoc3, Fabp3, Faim, Fam110b, Fam114a2,
Fam163b, Fam216a, Fam217b, Fam234b, Fam32a, Fam53c, Fam76a, Fam98a, Fbxl7, Fbxo3, Fbxo41, Fgfr1, Fntb, Focad, Foxj3, Fra10ac1, Gas2l1, Gcc2, Gdap1l1, Get1, Get4, Gfra4, Gga1, Gigyf1, Git1,
Glra2, Glrx2, Glud1, Gm14325, Gm1976, Gm21454, Gm21972, Gm39317, Gm44644, Gm9856, Gna11, Gnai2, Gnb4, Gnl1, Golga3, Gpatch4, Gpd1l, Gpr137, Gpr180, Gpr45, Gprin1, Grem2, Grk2, Grk6, Gtf2f1,
Gsr, H1f0, H2az2, Hapstr1, Hcfc1, Heca, Herc4, Hikeshi, Hint3, Hipk2, Hmgn2, Hnrnpll, Cpd, Hook1, Hpf1, Hrh3, Hrk, Hspbp1, Hspd1, Htra2, Hypk, Ifi27, Ift57, Iqcb1, Irf2bpl,
Isca2, Itgb1, Itpa, Ivns1abp, Izumo4, Jtb, Kantr, Kat7, Kazn, Kcnmb4os2, Kcnn3, Kcnt1, Kdelr2, Kdg4, Kdm5c, Keap1, Kifbp, Klhl24, Kpna6, Kpnb1, Lancl2, Lats1, Lims1, Lpcat1, Lrrc3b,
Lrrc59, Lrrtm1, Lsm1, Lsm12, Lsm4, Lsm6, Lsm7, Ltap1, Ltn1, Lyrm9, Lysmd2, M6pr, Mak16, Manf, Maob, Map2k2, Map3k10, Mark1, Maz, Mbtps1, Mcfd2, Mdh2, Mdp1, Meaf6, Med19,
Med22, Med24, Metap2, Micos13, Mitf, Mkrn1, Mllt6, Mn1, Mon1a, Morn1, Mpdu1, Mpg, Mphosph8, Mpi, Mpv17l, Mrpl10, Mrpl11, Mrpl27, Mrpl32, Mrpl33, Mrpl36, Mrpl41, Mrpl54, Mrpl57, Mrps10,
Mrps14, Mrps15, Mrps18a, Mrps18b, Mrps25, Mrps7, Mtch2, Mtmr9, N4bp2l1, Naa38, Nagk, Nampt, Nanos1, Nat14, Naxe, Nbr1, Ncbp1, Ndst1, Ndufa1, Ndufa3, Ndufaf4, Ndufaf8, Ndufb11, Ndufc2, Ndufs3,
Ndufs8, Ndufv1, Nelfb, Ngrn, Nhp2, Ninj1, Nkap, Nkiras1, Nol4l, Nono, Nosip, Nr2c2ap, Nrbp2, Nt5c3b, Nudc, Nudcd2, Nup210l, Obi1, Oprl1, Oprm1, Osbpl10, Oxa1l, Pa2g4, Paip2b, Pak1ip1,
Pakap, Papss1, Paqr7, Park7, Pbx4, Pcbp3, Pccb, Pcnx4, Pcyox1, Pde1b, Pde6d, Pdrg1, Pef1, Pfdn6, Pfkfb2, Pgam5, Pgr, Pigs, Pigyl, Pim2, Pink1, Pithd1, Pitpnm3, Pla2g4e, Pmm1,
Pnck, Pnma2, Pnpt1, Poc1a, Pold3, Pole3, Polr1g, Polr2j, Polr3k, Ppa1, Ppfia3, Ppp1r8, Praf2, Prdx1, Preb, Prpf40a, Prpf8, Prps1, Prss12, Psma1, Psma2, Psmc2, Psmd1, Psmd10, Psmd11,
Psmd14, Psmd5, Psme3, Ptdss1, Ptp4a3, Pusl1, Rabac1, Rack1, Rad23a, Ranbp1, Rbis, Rc3h1, Rcn2, Rer1, Rexo2, Rfxap, Rgs20, Rhbdd2, Rmdn3, Rnf126, Rnf130, Rnf167, Rnf181, Rnf4, Rnf41,
Rnf44, Rnf5, Rpl12, Rpl36al, Rps13, Rps2, Rps6kl1, Rundc1, Sacm1l, Sarnp, Scaf11, Scg3, Sdc2, Sdccag8, Sdhaf4, Sdhb, Sec24d, Sec61b, Sec61bl, Sema6b, Setd2, Sf3b5, Sf3b6, Sfmbt1, Sfr1,
Sfxn1, Sfxn3, Sh3gl3, Sh3pxd2a, Shisa5, Skint6, Rfc1, Slc24a5, Slc35b1, Slc39a3, Slmap, Slx9, Smad1, Smc6, Smim20, Smim30, Smim45, Snd1, Snrnp25, Snrpa1, Snrpd2, Snrpf, Snw1, Snx16, Snx7,
Acat2, Sod1, Spcs1, Spryd3, Sptssa, Srbd1, Srp19, Srp72, Srr, Srsf10, Srxn1, Ssb, Ssbp4, Ssr3, St3gal2, Stam, Stard3nl, Steep1, Stip1, Stk16, Stk26, Stmp1, Stoml1, Stoml2, Stt3b,
Stx16, Suclg1, Sugt1, Svbp, Syt5, Tada2b, Taf6, Tbcd, Tceal5, Ten1, Tex2, Tfb2m, Thap2, Tia1, Tial1, Tln1, Tm9sf4, Tmem11, Tmem117, Tmem126a, Tmem147, Tmem151b, Tmem158, Tmem160, Tmem208,
Tmem40, Tmem50a, Tmem87b, Tmem8b, Tmod1, Trappc13, Trappc2, Trappc2b, Trappc5, Trib2, Trim46, Trir, Trpm7, Tsc22d2, Tspyl3, Ttc9, Tug1, Txn1, Txndc15, Tyw1, U2af1, Uba5, Ubald2, Ube2i, Ube2j1,
Ube2q1, Ube2v2, Ube2z, Uchl3, Ufc1, Ufl1, Ulk1, Ulk4, Umps, Unkl, Upf2, Uqcc3, Uso1, Usp5, Vbp1, Vcp, Vcpip1, Vma12, Vps33a, Wars2, Wdr12, Wdr6, Wdr77, Wipi2, Xist,
Xpot, Yeats4, Yme1l1, Ythdf2, Zc4h2, Zdhhc1, Zfand2a, Zfhx2, Zfp207, Zfp239, Zfp318, Zfp369, Zfp445, Zfp532, Zfp560, Zfp719, Zfyve28, Zmat1, Zmiz2, Zmym2, Znhit1, Znrf1

Down-regulated or lower (12):
Ca10 Cntn3 Dab1 Hcn1 Lrrtm4 Nrn1 Pam Rapgef4 Setbp1 Tcf4 Tenm4 Tspan5

Set: Mouse 345 L6b CTX
